transposable element silencing by heterochromatin formation
Schizosaccharomyces pombe, Gene Ontology annotations

A transposable element silencing mechanism involving heterochromatin assembly. Heterochromatin is a chromatin conformation that is refractory to transcription.

Identifier: GO:0141005
Parent terms: is a transposable element silencing; is a constitutive heterochromatin formation
Aspect: biological process
Evidence codes: EXP inferred from experiment

Genes annotated directly (1):
- set1 (histone H3-K4 methyltransferase Set1): involved in, EXP PMID:25356590
